Organism: Homo sapiens
Source: Harmonizome dataset GO Biological Process Annotations 2023
Set type: biological process
Association: gene-biological process associations from curated gene annotations
Measurement: association by literature curation

Genes (10):
- TSKU (tsukushi, small leucine rich proteoglycan)
- NIPBL (NIPBL cohesin loading factor)
- TRPV3 (transient receptor potential cation channel subfamily V member 3)
- TERT (telomerase reverse transcriptase)
- EPS8L3 (EPS8 signaling adaptor L3)
- HPSE (heparanase)
- PER1 (period circadian regulator 1)
- CLOCK (clock circadian regulator)
- BMAL1 (basic helix-loop-helix ARNT like 1)
- CDH3 (cadherin 3)

Gene set: regulation of hair cycle
Any process that modulates the frequency, rate or extent of the cyclical phases of growth (anagen), regression (catagen), quiescence (telogen), and shedding (exogen) in the life of a hair. (Gene Ontology, GO_0042634)
Link: http://amigo.geneontology.org/amigo/term/GO_0042634
